Transcription factor: ZBTB16 (zinc finger and BTB domain containing 16)
Species: Homo sapiens
Database: ChEA3 tissue library, adipose
Content: genes co-expressed with the factor in samples of this tissue

Co-expressed genes (300):
HECTD4, SZT2, VPS13D, SERBP1P6, CYP4Z2P, SYNE3, TLN2, MKRN5P, RP11-15J10.8, MYCBP2, ERVW-1, HERC1, CCDC169, KMT2C, SYNE2, PTPRS, ARID1B, HSPE1P11, ADAM32, MED13L, TCF3P1, HERC2, LOC100421166, LPP, SMG1P5,
RP11-454F8.2, ZZEF1, ANO2, SLC22A25, CREBBP, PRSS48, RP11-646I6.3, SRMP2, ADGB, TIGD1, SCART1, ACACB, LHFPL5, ZNF471, WDFY3, FBXO15, RREB1, PCNT, HLA-DPB2, RP11-9J18.1, ASH1L, KANSL1, SMG1, RP1-76C18.1, RLIMP1,
KALRN, IGKV1OR-2, CHP2, HIPK2, NOTCH2NLA, RP11-175B9.2, SERPINA10, SNRPGP4, TYRO3P, CYP4A11, CYP46A1, FCRL5, UVSSA, UBR4, ACSM2A, TRAPPC3L, CLASP1, YBX1P3, IGFL4, TPH2, CSMD3, RP11-335E14.1, USF3, MPV17L, WNK1,
ZNF264, AC003989.4, FAM193A, CCSER1, SPEN, SPATA6L, PPP1R12B, KIF1B, TNS1, BLTP1, SMG1P3, DIP2C-AS1, RP11-183E9.2, DDX3P1, TMEM14EP, HUWE1, RELL1, BCAS3, ALMS1, RNF213, EP300, ALDH7A1P1, EHMT1, CHD9, RP11-274B21.1,
ABCA6, AC005477.1, ZBTB37, HTT, RP11-139K1.2, HELZ, NFX1, SVEP1, CEP350, ESR2, SLC2A3P2, CSNK1G2P1, RP11-536C10.3, SHPRH, RP11-749H20.3, AKNA, UTRN, ZNF236, TULP4, IQCF3, INSR, SSH2, DMD, ZNF442, CCDC30,
RALGAPA2, TECRL, RP11-144O23.22, ZFYVE26, RP11-428I12.1, CTD-2554C21.2, DDHD1, AC008072.1, ZNF407, RPS12P5, SMG1P1, TLN1, B4GALNT2, KCNV1, FGD4, RP11-680L20.1, ELOA3P, AK3P5, EFCAB5, PSMD10P1, AC003989.3, BAZ2B, AFF1, KMT2D, MAGI2,
AHNAK, FMO5, AC091492.2, MYORG, MAST4, KLF4P1, CRYBG3, TRRAP, CFLAR, SLFN12L, CDR1, RP11-386I23.1, ATAD2B, RPS27P16, FOXO3, MACF1, TEX35, ATF7IP, KDM5A, KMT2A, GIGYF2, USP34, UGT1A1, BMP2KL, EFCAB6,
RP11-124L9.2, PLXNA4, NPIPB4, DNHD1, VPS13C, KIAA0825, CAPS2, LYST, CFAP69, CARINH, CDC42BPB, NRDE2, PLEKHM3, ZNF609, AKAP9, RDH16, GALR1, KIF13B, NF1, FAT4, CTCFL, CCDC144A, ASB4, RBM17P2, PRDM14,
CLEC16A, CHD6, CH17-472G23.4, AL354822.1, NBEAL1, PPP1R26P1, MAML2, RP11-453N18.1, CPLANE1, ILF2P1, AKR1B15, XRCC2, TAS2R18P, RP11-18M17.1, TSPAN19, TCAF2, PRRC2B, CFL1P1, ZNF429, ANKRD20A19P, EPPIN, NBPF19, NCOR1, SULT1C5P, GADL1,
MBD5, DIAPH2, C4orf17, HTR1DP1, PLEKHM1P1, AGO3, UBE2CP1, GLRA1, ZNF782, BIRC6, KAT6A, ZNF592, PSG3, RP1-161N10.1, MDM4, TTC34, ZSCAN25, CEACAMP1, TUT4, RBMS1P1, HIPK3, DDX43P1, TMEM236, ZEB2, BRD10,
FOXO1, SPATA31G1, SHOC1, SPTBN1, INO80D, PGBD2, SMARCC2, RGPD5, POTEC, PARD3B, AP000769.1, FOXK1, STAG3, PRB3, INO80C, NIPBL, RP11-203I2.2, RP11-1264N5.1, FGF13, SNX29, ZC3H6, RP11-188C12.2, TAS2R13, RPS17P13, REDIC1,
FRYL, TAF8, AC006994.1, EGFR, PSG8, RP11-484L7.2, THADA, TTN, CAP2P1, TACC2, MICAL3, ZNF808, MYLK3, ADAM20, CTC-470E21.1, CDK12, MTRFR, FBXL2, PHF3, PALM2AKAP2, PCDHGB8P, PRDX3P4, AC159540.14, RBMS3, CHRM5
